Organism: Mus musculus (genes given as human orthologs)
Source: Harmonizome dataset MPO Gene-Phenotype Associations
Set type: phenotype
Association: gene-phenotype associations from phenotyping studies of knockout mice
Measurement: association by various assays depending on phenotype

Genes (8):
- A4GNT (alpha-1,4-N-acetylglucosaminyltransferase)
- ATP2A2 (ATPase sarcoplasmic/endoplasmic reticulum Ca2+ transporting 2)
- CA2 (carbonic anhydrase 2)
- CA9 (carbonic anhydrase 9)
- NFKB2 (nuclear factor kappa B subunit 2)
- SHH (sonic hedgehog signaling molecule)
- SMAD4 (SMAD family member 4)
- THBS1 (thrombospondin 1)

Gene list: stomach epithelial hyperplasia
overdevelopment or increased size, usually due to an increase in the number of cells, of the epithelial layer of the stomach (Mammalian Phenotype Ontology, MP_0005493)
Link: http://www.informatics.jax.org/searches/Phat.cgi?id=MP:0005493
